Organism: Homo sapiens
Source: Harmonizome dataset Sanger Dependency Map Cancer Cell Line Proteomics
Set type: cell line
Association: gene-cell line associations by differential expression of genes across cell lines
Measurement: protein expression by mass spectrometry

Higher abundance (99):
ABHD6, AMOT, AMPD2, ANK2, ANKMY2, APOL2, BET1, BSG, C12orf43, CAPS, CAPZA2, CD151, CD2AP, CD70, CD99L2, CENPM, CHMP6, CHUK, CNN2, CNOT7, CRYZ, CTTNBP2NL, CXCR4, DCBLD2, DHX40,
DNM2, EP400, EPB41L2, FBXL20, GAL, GAS2, GGA2, GLA, GLS, GOSR1, GTF2E1, HAUS8, ITGAL, KDM3B, KIF16B, KIF4A, KLHL7, KPNA6, LOC105371242, LOC105376797, MALT1, MAP4, MED13, MED20, METTL3,
MTR, MYO1E, NAALAD2, NEK5, NPHS1, NRCAM, NSUN4, NUF2, OFD1, P3H1, PAPOLG, PARD3, PATL1, PDLIM1, PHYH, PIK3C3, PKLR, PLOD2, PPIC, PRKACA, PTBP3, PUS7, RALA, RELL1, RPS3P1,
SDE2, SFI1, SGPL1, SIDT1, SIRPA, SLC29A2, SLC2A1, SLC34A2, SLC6A16, SLC9D1, SPESP1, TAF10, TEX2, TOM1L2, TPM1, TPM2, TPMT, TSC1, TSC22D2, TUBA1C, UGT8, USP21, XRCC4, YTHDF3

Lower abundance (99):
FASTKD1, MIEN1, PRPF38B, FGF11, SDAD1, EMID1, PCYOX1L, CISD1, CDK9, MOCS1, CPSF2, SRSF7, ABT1, MIX23, EDEM3, SRFBP1, SCOC, ZBTB7B, PLCL2, SSH3, NUDT9, VPS51, CASP8, CCSER2, CHERP,
CADM4, UBXN4, ATP6V0A1, NDUFS7, NCOR2, ZMYND11, ARGLU1, SRSF1, EPN3, RGS3, DDX24, RBM10, TMEM179B, THOC5, SFXN2, GABARAPL2, MED14, ZC3H18, PRPF3, SPN, PCBD2, ASF1B, TJP3, NDUFA8, PANK4,
PCCB, ACTR10, TRPM4, ADNP, USP19, POLE4, ASF1A, SAP130, POLR2H, TTLL12, RBM39, DHX29, FCF1, ZMYND8, PPCS, RAP2C, DCP1A, ADAMTS12, MEPCE, SLFN11, TMEM201, UIMC1, GSTP1, TMPPE, CCDC137,
SF3B2, ELMO1, ALAS1, PCDHGB7, ITGA6, STAMBPL1, FOXC2, SUN5, C6orf120, TECPR2, POGZ, HSF1, SNAPC4, TERF2, ACSF3, IFT25, PHGDH, NCOA5, MED17, CDH1, PSPC1, ATRN, CYBA, ATG16L1

Set: 786-0
This line was derived from a primary clear cell adenocarcinoma. The karyotype is hypertriploid; Y was present in 60% the cells examined. The cells display both microvilli and desmosomes, and can be grown in soft agar. The cells produce a PTH like peptides that is identical to peptides produced by breast and lung tumors. (Experimental Factor Ontology, EFO_0005707)
Link: https://cellmodelpassports.sanger.ac.uk/passports/SIDM00125
